BIOCARTA_EFP_PATHWAY
Rattus norvegicus, MSigDB C2, Enrichment Map gene sets

Note: members projected from human orthologs

Genes (14):
- Ccnb1 (cyclin B1)
- Ccnb2 (cyclin B2)
- Cdk1 (cyclin-dependent kinase 1)
- Cdk2 (cyclin dependent kinase 2)
- Cdk4 (cyclin-dependent kinase 4)
- Cdk5 (cyclin-dependent kinase 5)
- Cdk6 (cyclin-dependent kinase 6)
- Cdk7 (cyclin-dependent kinase 7)
- Esr1 (estrogen receptor 1)
- Sfn (stratifin)
- Smurf1 (SMAD specific E3 ubiquitin protein ligase 1)
- Smurf2 (SMAD specific E3 ubiquitin protein ligase 2)
- Tp53 (tumor protein p53)
- Trim25 (tripartite motif-containing 25)
